# Shuffling gait

Organism: Homo sapiens
Source: Human Phenotype Ontology gene annotations

A type of gait (walking) characterized by by dragging one's feet along or without lifting the feet fully from the ground.

Genes with this phenotype in their diseases (33):
- KDM5C (lysine demethylase 5C): intellectual developmental disorder, X-linked, syndromic, Claes-Jensen type (OMIM:300534)
- SLC18A2 (solute carrier family 18 member A2): brain dopamine-serotonin vesicular transport disease (OMIM:618049, 1/1); Brain dopamine-serotonin vesicular transport disease (ORPHA:352649, very frequent)
- PODXL (podocalyxin like): Atypical juvenile parkinsonism (ORPHA:391411, occasional)
- PRKN (parkin RBR E3 ubiquitin protein ligase): autosomal recessive juvenile Parkinson disease 2 (OMIM:600116, 1/3)
- DNAJC6 (DnaJ heat shock protein family (Hsp40) member C6): Atypical juvenile parkinsonism (ORPHA:391411, occasional); juvenile onset Parkinson disease 19A (OMIM:615528)
- POLG (DNA polymerase gamma, catalytic subunit): Autosomal recessive progressive external ophthalmoplegia (ORPHA:254886, occasional)
- FBXO7 (F-box protein 7): Parkinsonian-pyramidal syndrome (ORPHA:171695, frequent)
- ZMPSTE24 (zinc metallopeptidase STE24): Hutchinson-Gilford progeria syndrome (ORPHA:740, frequent)
- RRM1 (ribonucleotide reductase catalytic subunit M1): Autosomal recessive progressive external ophthalmoplegia (ORPHA:254886, occasional)
- GBA1 (glucosylceramidase beta 1): Hereditary late-onset Parkinson disease (ORPHA:411602, occasional)
- TAF1 (TATA-box binding protein associated factor 1): X-linked dystonia-parkinsonism (ORPHA:53351, frequent)
- SGCD (sarcoglycan delta): Delta-sarcoglycan-related limb-girdle muscular dystrophy R6 (ORPHA:219, frequent)
- L1CAM (L1 cell adhesion molecule): MASA syndrome (OMIM:303350)
- VPS35 (VPS35 retromer complex component): Hereditary late-onset Parkinson disease (ORPHA:411602, occasional)
- TMEM106B (transmembrane protein 106B): leukodystrophy, hypomyelinating, 16 (OMIM:617964, 1/4)
- EIF4G1 (eukaryotic translation initiation factor 4 gamma 1): Hereditary late-onset Parkinson disease (ORPHA:411602, occasional)
- RAB39B (RAB39B, member RAS oncogene family): early-onset parkinsonism-intellectual disability syndrome (OMIM:311510)
- GIGYF2 (GRB10 interacting GYF protein 2): Hereditary late-onset Parkinson disease (ORPHA:411602, occasional)
- SYNJ1 (synaptojanin 1): early-onset Parkinson disease 20 (OMIM:615530); Atypical juvenile parkinsonism (ORPHA:391411, occasional)
- MECP2 (methyl-CpG binding protein 2): X-linked intellectual disability-psychosis-macroorchidism syndrome (OMIM:300055); X-linked intellectual disability-psychosis-macroorchidism syndrome (ORPHA:3077, occasional)
- LRRK2 (leucine rich repeat kinase 2): Hereditary late-onset Parkinson disease (ORPHA:411602, occasional)
- TIMM8A (translocase of inner mitochondrial membrane 8A): Mohr-Tranebjaerg syndrome (ORPHA:52368, occasional)
- SNCA (synuclein alpha): Hereditary late-onset Parkinson disease (ORPHA:411602, occasional); Parkinsonian-pyramidal syndrome (ORPHA:171695, frequent); autosomal dominant Parkinson disease 1 (OMIM:168601)
- PTRHD1 (peptidyl-tRNA hydrolase domain containing 1): neurodevelopmental disorder with early-onset parkinsonism and behavioral abnormalities (OMIM:620747, 1/1)
- LMNA (lamin A/C): Hutchinson-Gilford progeria syndrome (ORPHA:740, frequent)
- PRKAR1B (protein kinase cAMP-dependent type I regulatory subunit beta): PRKAR1B-related neurodegenerative dementia with intermediate filaments (ORPHA:412066, frequent)
- VAPB (VAMP associated protein B and C): Autosomal dominant adult-onset proximal spinal muscular atrophy (ORPHA:209335, occasional)
- CST3 (cystatin C): autosomal dominant adult-onset leukodystrophy without amyloid angiopathy (OMIM:621214, 1/1)
- NAA10 (N-alpha-acetyltransferase 10, NatA catalytic subunit): Ogden syndrome (ORPHA:276432, occasional)
- TOP3A (DNA topoisomerase III alpha): Autosomal recessive progressive external ophthalmoplegia (ORPHA:254886, occasional)
- CSF1R (colony stimulating factor 1 receptor): leukoencephalopathy, diffuse hereditary, with spheroids 1 (OMIM:221820)
- TK2 (thymidine kinase 2): Autosomal recessive progressive external ophthalmoplegia (ORPHA:254886, occasional)
- DNAJC13 (DnaJ heat shock protein family (Hsp40) member C13): Hereditary late-onset Parkinson disease (ORPHA:411602, occasional)

Further genes annotated to more specific terms (12):
ATXN8OS, MAPT, COL2A1, TRPV4, NR4A2, ADH1C, DCTN1, SNCAIP, ATXN3, MT-TT, ATXN2, TBP

Identifier: HP:0002362
Synonyms: Shuffled walk
Parent terms: is a Gait disturbance
Child terms with annotated genes: Short stepped shuffling gait (17)
